Organism: Schizosaccharomyces pombe
Source: PomBase single-locus phenotype annotations

Genes whose perturbation gives this phenotype (1):
- dma1 (mitotic spindle checkpoint ubiquitin ligase Dma1): dma1delta (deletion, microscopy) PMID:20826461

Phenotype: normal number of nuclei in ascus
A phenotype an ascus contains four nuclei, as in wild type.
Identifier: FYPO:0007170
Parent terms: is a normal phenotype
